Organism: Danio rerio
Source: Gene Ontology annotations
Aspect: biological process
Evidence codes: IEA electronic annotation; ISS sequence or structural similarity

Genes annotated directly (3):
- galk2 (galactokinase 2): involved in, IEA
- gnptab (N-acetylglucosamine-1-phosphate transferase subunits alpha and beta): involved in, ISS
- pomk (protein O-mannose kinase): involved in, ISS

GO term: carbohydrate phosphorylation
The process of introducing a phosphate group into a carbohydrate, any organic compound based on the general formula Cx(H2O)y.
Identifier: GO:0046835
Parent terms: is a carbohydrate metabolic process; is a phosphorylation
